Disease: combined oxidative phosphorylation deficiency 46
Species: Homo sapiens
Database: Rat Genome Database disease ontology annotations
Description: A combined oxidative phosphorylation deficiency that has material basis in homozygous or compound heterozygous mutation in the MRPS23 gene on chromosome 17q22.
Identifier: DOID:0112115
Synonyms: COXPD46; MRPS23-related condition
Parent terms: is a autosomal recessive disease; is a combined oxidative phosphorylation deficiency
Evidence codes: IAGP association of genotype and phenotype

Genes annotated directly (1):
- MRPS23 (mitochondrial ribosomal protein S23): IAGP from ClinVar; IAGP from OMIM; IAGP from ClinVar PMID:28492532
